Organism: Mus musculus
Source: miEAA, miRBase Seed family mature

microRNAs (1):
- mmu-miR-669n

microRNA set: UUUGUGU
